microRNA set: SLC2A1
Species: Homo sapiens
Database: miEAA, NPInter mature

microRNAs (34):
- hsa-miR-1262
- hsa-miR-130a-3p
- hsa-miR-130b-3p
- hsa-miR-148a-3p
- hsa-miR-148b-3p
- hsa-miR-149-3p
- hsa-miR-152-3p
- hsa-miR-193a-3p
- hsa-miR-193b-3p
- hsa-miR-199a-3p
- hsa-miR-199b-3p
- hsa-miR-19a-3p
- hsa-miR-19b-1-5p
- hsa-miR-301a-3p
- hsa-miR-301b-3p
- hsa-miR-3155a
- hsa-miR-3174
- hsa-miR-324-3p
- hsa-miR-328-3p
- hsa-miR-3666
- hsa-miR-380-3p
- hsa-miR-4279
- hsa-miR-4290
- hsa-miR-4295
- hsa-miR-454-3p
- hsa-miR-484
- hsa-miR-518a-3p
- hsa-miR-527
- hsa-miR-532-3p
- hsa-miR-633
- hsa-miR-644a
- hsa-miR-663b
- hsa-miR-877-3p
- hsa-miR-941
